microRNA set: GO0005164 tumor necrosis factor receptor binding
Species: Homo sapiens
Database: miEAA, miRWalk GO mature

microRNAs (45):
hsa-let-7a-5p, hsa-let-7b-5p, hsa-let-7f-5p, hsa-miR-1-3p, hsa-miR-1180-3p, hsa-miR-124-3p, hsa-miR-145-5p, hsa-miR-146a-5p, hsa-miR-149-5p, hsa-miR-155-5p, hsa-miR-15b-5p, hsa-miR-16-5p, hsa-miR-17-5p, hsa-miR-183-5p, hsa-miR-186-5p, hsa-miR-18a-5p, hsa-miR-192-5p, hsa-miR-193b-3p, hsa-miR-196a-5p, hsa-miR-197-3p, hsa-miR-19a-3p, hsa-miR-19b-1-5p, hsa-miR-203a-3p, hsa-miR-21-5p, hsa-miR-215-5p,
hsa-miR-221-3p, hsa-miR-222-3p, hsa-miR-25-3p, hsa-miR-26a-5p, hsa-miR-26b-5p, hsa-miR-27a-3p, hsa-miR-30e-3p, hsa-miR-324-5p, hsa-miR-331-3p, hsa-miR-335-5p, hsa-miR-342-3p, hsa-miR-34a-5p, hsa-miR-361-3p, hsa-miR-375-3p, hsa-miR-424-5p, hsa-miR-615-3p, hsa-miR-7-5p, hsa-miR-769-3p, hsa-miR-92a-3p, hsa-miR-98-5p
